# phospholipase D activator activity

Organism: Gallus gallus
Source: Gene Ontology annotations
Aspect: molecular function
Evidence codes: ISS sequence or structural similarity

Binds to and increases the activity of the enzyme phospholipase D.

Genes annotated directly (1):
- ARL1 (ADP ribosylation factor like GTPase 1): enables, ISS

Identifier: GO:1990583
Parent terms: is a phospholipase activator activity
